Compounds and their targets, Probes & Drugs
Organism: Homo sapiens

(R)-MICONAZOLE: CYP2C9 (biochemical pActivity 5.22)
PD218414: CYP2C9 (biochemical pActivity 5.24); CYP2D6 (biochemical pActivity 5.47); CHRM4 (cellular pActivity 6.15)
PD229085: CYP2C9 (biochemical pActivity 5.25); CYP3A4 (biochemical pActivity 5.75); CYP2C19 (biochemical pActivity 4.7)
VUN65671: CYP2C9 (biochemical pActivity 5.3)
PD134482: CYP2C9 (biochemical pActivity 5.31); BRAF (cellular pActivity 7.42)
PD191582: CYP2C9 (biochemical pActivity 5.33); CYP3A4 (biochemical pActivity 4.5); SCN9A (biochemical pActivity 7.92; cellular pActivity 7.92)
PPARγ phosphorylation inhibitor 1: CYP2C9 (biochemical pActivity 5.34); PPARG (binding agent; biochemical pActivity 7.62)
GSK2324: CYP2C9 (biochemical pActivity 5.36); CYP1A2 (biochemical pActivity 4.68); NR1H4 (biochemical pActivity 6.92; cellular pActivity 7.3)
PD190885: CYP2C9 (biochemical pActivity 5.38); SCN9A (biochemical pActivity 6.57; cellular pActivity 6.57)
PD134494: CYP2C9 (biochemical pActivity 5.4); BRAF (cellular pActivity 7.8)
PMID21155570C14: CYP2C9 (biochemical pActivity 5.4); GRM2 (allosteric modulator; biochemical pActivity 6.77; cellular pActivity 6.77); CYP1A2 (biochemical pActivity 5.21)
PD190834: CYP2C9 (biochemical pActivity 5.4); SCN9A (biochemical pActivity 8.52; cellular pActivity 8.17)
Opnurasib: CYP2C9 (biochemical pActivity 5.43); CYP3A4 (biochemical pActivity 5.21); KRAS (inhibitor; covalent; biochemical pActivity 7.77; cellular pActivity 7.85)
PD227116: CYP2C9 (biochemical pActivity 5.45); CYP3A4 (biochemical pActivity 5.5); CYP1A2 (biochemical pActivity 5.5)
PD190707: CYP2C9 (biochemical pActivity 5.49); SCN9A (biochemical pActivity 8.0; cellular pActivity 8.0)
PD230307: CYP2C9 (biochemical pActivity 5.5); CYP3A4 (biochemical pActivity 4.85); KDM4E (biochemical pActivity 4.4)
PD226923: CYP2C9 (biochemical pActivity 5.5); HSD17B10 (biochemical pActivity 5.4); CYP1A2 (biochemical pActivity 5.4)
BYK-191023: CYP2C9 (biochemical pActivity 5.5); NOS1 (biochemical pActivity 4.86; cellular pActivity 4.77); NOS2 (biochemical pActivity 7.09; cellular pActivity 7.07)
PD190845: CYP2C9 (biochemical pActivity 5.54); SCN9A (biochemical pActivity 7.74; cellular pActivity 7.9)
WAY-301535: CYP2C9 (biochemical pActivity 5.55); CYP2C19 (biochemical pActivity 5.4)
PD191595: CYP2C9 (biochemical pActivity 5.55); SCN9A (biochemical pActivity 7.72; cellular pActivity 7.72)
PD190861: CYP2C9 (biochemical pActivity 5.58); SCN9A (biochemical pActivity 7.96; cellular pActivity 6.8)
SR 13800: CYP2C9 (biochemical pActivity 5.58); SLC16A1 (biochemical pActivity 10.0; cellular pActivity 8.73)
PD230199: CYP2C9 (biochemical pActivity 5.6); CYP2C19 (biochemical pActivity 4.9); CYP3A4 (biochemical pActivity 4.8)
PD083159: CYP2C9 (biochemical pActivity 5.62); CYP3A4 (biochemical pActivity 5.68); PLK1 (biochemical pActivity 9.0)
PD190854: CYP2C9 (biochemical pActivity 5.64); SCN9A (biochemical pActivity 8.15; cellular pActivity 7.74)
PD191874: CYP2C9 (biochemical pActivity 5.64); SCN9A (biochemical pActivity 8.15; cellular pActivity 7.98)
GSK805: CYP2C9 (biochemical pActivity 5.68); CYP2C19 (biochemical pActivity 5.02); RORC (biochemical pActivity 7.78; cellular pActivity 6.29)
PD190931: CYP2C9 (biochemical pActivity 5.68); CYP3A4 (biochemical pActivity 4.35); SCN9A (biochemical pActivity 7.64; cellular pActivity 6.49)
PD119620: CYP2C9 (biochemical pActivity 5.7); CXCL8 (biochemical pActivity 7.6)
TNF-α-IN-2: CYP2C9 (biochemical pActivity 5.7); KCNH2 (biochemical pActivity 5.25); TNF (biochemical pActivity 7.6; cellular pActivity 7.54)
PD190869: CYP2C9 (biochemical pActivity 5.72); SCN9A (biochemical pActivity 7.96; cellular pActivity 7.0)
PD190875: CYP2C9 (biochemical pActivity 5.72); SCN9A (biochemical pActivity 8.05; cellular pActivity 7.05)
PD134493: CYP2C9 (biochemical pActivity 5.75); BRAF (cellular pActivity 7.8)
PD134495: CYP2C9 (biochemical pActivity 5.75); BRAF (cellular pActivity 7.92)
PD242622: CYP2C9 (biochemical pActivity 5.8)
PD129406: CYP2C9 (biochemical pActivity 5.87); CYP3A4 (biochemical pActivity 6.53)
PD190888: CYP2C9 (biochemical pActivity 5.89); SCN9A (biochemical pActivity 8.0; cellular pActivity 8.0)
PD190864: CYP2C9 (biochemical pActivity 5.98); SCN9A (biochemical pActivity 7.84; cellular pActivity 7.82)
WAY-630591: CYP2C9 (biochemical pActivity 6.0); CYP2C19 (biochemical pActivity 5.15)
